Drug targets in DrugBank (Homo sapiens), drug, status and target genes

Rivipansel (status not stated): SELL, SELE, SELP
Crizanlizumab (approved): SELP
PSI-697 (status not stated): SELP
Neihulizumab (status not stated): SELPLG
2-[3,4-Dihydroxy-2-Hydroxymethyl-5-(2-Hydroxy-Nonyl)-Tetrahydro-Furan-2-Yloxy]-6-Hydroxymethyl-Tetra Hydro-Pyran-3,4,5-Triol (experimental): SERPINA1
PPL-100 (status not stated): SERPINA1, SERPING1, SERPINA5
Recombinant alpha 1-antitrypsin (status not stated): SERPINA1
Anacaulase (approved): SERPINA3, A2M
Tifuvirtide (status not stated): SERPINA5
Aleplasinin (status not stated): SERPINB2, SERPINA5, SERPINE1
D-Serine (approved, experimental): SERPINB3, GRIN1, GLRA1
Raloxifene (approved): SERPINB9, TFF1, ESR1, ESR2
Antithrombin III human (approved): SERPINC1
Danaparoid (approved, withdrawn): SERPINC1
Delparantag (status not stated): SERPINC1
Fondaparinux (approved): SERPINC1, F10
Ardeparin (approved, withdrawn): SERPIND1, SERPINC1
Bemiparin (approved): SERPIND1, SERPINC1, F10
Sulodexide (approved): SERPIND1, SERPINC1
Bucladesine (experimental): SERPINE1
TM5614 (status not stated): SERPINE1
Ocriplasmin (approved): SERPINF2, FN1, A2M
H3B-8800 (status not stated): SF3B1
Cyclothiazide (approved): SFRP4, FXYD2, CA2, CA1
4-(5-phenyl-1H-pyrrolo[2,3-b]pyridin-3-yl)benzoic acid (experimental): SGK1
Flavin mononucleotide (approved): SGK1, PPCDC, BLVRB, DPYD, RPS6KA4, HAO1, DHODH, POR, RFK, PNPO, NOS1, HAO2
[4-(5-naphthalen-2-yl-1H-pyrrolo[2,3-b]pyridin-3-yl)phenyl]acetic acid (experimental): SGK1
Idroxioleic acid (status not stated): SGMS1, SGMS2
LX-2931 (status not stated): SGPL1
Pazopanib (approved): SH2B3, KDR, FGFR3, FGF1, ITK, PDGFRB, FLT1, FLT4, KIT, PDGFRA
4'-Hydroxyflavanone (experimental): SHBG
Clomifene (approved): SHBG, ESR1
Dienestrol (approved): SHBG, ESR1
Dioxybenzone (approved): SHBG
Equol (status not stated): SHBG, ESR2
Estriol (approved): SHBG, ESR1, ESR2
Estriol tripropionate (experimental): SHBG, ESR1, ESR2
Estrone (approved): SHBG, CYP19A1, ESR1, AR, ESR2
Hesperetin (experimental): SHBG, MTTP, SOAT1, SOAT2, DGAT1
Masoprocol (approved): SHBG, TRPM7, ALOX5, ERBB2
